Term: keratinocyte
Species: Mus musculus
Database: TISSUES (Jensen lab), knowledge channel; confidence from 1 to 5
Description: Skin cell, of the keratinized layer of epidermis: its characteristic intermediate filament protein is cytokeratin. A cell of the stratum spinosum of the epidermis.
Identifier: BTO:0000667
Parent terms: is a epidermal cell; part of stratum spinosum
Aspect: BrendaTissueOBO

Genes annotated directly: confidence 4, UniProtKB-RC (5):
- Cit (citron)
- Cry1 (cryptochrome circadian regulator 1)
- Fabp5 (fatty acid binding protein 5, epidermal)
- Ly6i (lymphocyte antigen 6 family member I)
- Melk (maternal embryonic leucine zipper kinase)
